Gene list: BL6644 (EPS15L1)
Species: Homo sapiens
Database: Harmonizome dataset NURSA Protein Complexes
Set type: protein complex
Association: protein-protein complex associations by identification of protein in complex recovered using IP-MS
Measurement: protein complex by immuno-precipitation followed by mass spectrometry

Genes (233):
ATXN2L, DDB1, MAP2K2, DVL2, HSPA1L, AP4E1, PLOD2, ARHGEF2, CNOT11, TUBB7P, ALYREF, CLTC, IQGAP1, AHNAK, DIAPH3, PLOD1, CKAP5, RPL11, HSPA8, PATL1, HSP90AA1, POLR1E, HNRNPR, DRG1, INF2,
EXOSC9, PUM1, CCT4, EEF1D, ARFGAP2, C4B, PDXDC1, AFTPH, CCT2, EIF4E2, RPLP0, CLASP2, TUBA1B, EXOSC2, RFC4, ARHGAP35, DSP, RARS1, HSP90AB1, NDRG1, GEMIN5, PCBP2, CUL2, HEATR5B, EIF2S1,
LARS1, HSPA1B, RPL7, EXOSC6, TRIP13, CNOT10, RPS3A, FASN, MATR3, TUBB4B, IARS1, ACTB, PSME3, CALD1, RPS4Y1, NUCLEOLIN, SAR1A, RPS8, CCT8, DARS1, SEPTIN2, MAP7, RAB33B, BEND3, IPO4,
ELOC, PRDX2, CLASP1, AP4S1, HSPB1, CNOT2, EIF4A1, RPL10, QARS, CNOT3, ITSN2, MTREX, MAGED2, FIS1, RPL13, MKI67, LRRC40, CEP170, CNOT1, DIAPH1, TANC1, SCRIB, DDX46, NPM1, DDIT4,
RPL10A, ACTBL2, RPS3, RPL8, SLBP, SERBP1, DUSP9, GCN1, SEC16A, HSPD1, ELOB, TNPO2, KIF11, TNPO1, AP4B1, HNRNPD, UBA52, HSPA2, TUBB6, SFPQ, RAB15, NAT10, RUVBL2, HDAC1, ITSN1,
ACTG2, CNOT6L, LMNA, ABCF1, YWHAG, RFC2, DCD, EIF4A2, HSPA6, DDX3Y, SCYL2, KIF5B, EIF4G1, NOP56, CNOT9, TTN, PLOD3, ASF1A, RIN1, NOLC1, DHX9, EIF4A3, CAPRIN1, VIM, EPRS1,
RNF20, PRPF19, CNOT12, CDC5L, RRM2, CCT6A, UBAP2L, SMARCE1, SYNCRIP, EEF1G, RBBP7, TOP2B, TRIP11, EXOSC10, TUBA3E, HSPA5, HNRNPA1, TUBA1C, TOP2A, DNM2, NUP214, KIF18B, EPS15, B3GLCT, H1-8,
RRN3, AIMP2, EIF3K, TUBB, U2AF1, ACTC1, RPLP2, FUBP3, ZNF598, HAUS6, TUBB2A, SPAG5, RPL13A, YWHAE, ACTG1, EXOSC4, TUBA4A, GRB10, PRDX1, KIF5A, HSP90B1, MYH9, PLXNB1, SYNRG, DDX17,
PFKP, EEF1A2, G3BP1, DDX3X, DYNLL2, PCBP1, CTNND1, HNRNPU, MARS1, GIGYF2, CUL5, TPD52, PEG3, CCT7, KIF5C, MAP4, CNOT7, KLC4, PICALM, KARS1, SEPTIN9, POLR1A, CLTCL1, PUM2, RPS18,
CCT3, ANXA2, POLR1C, EEF1A1, ACTA1, EPS15L1, PRKAA1, TMA16
